# Rfxap (regulatory factor X-associated protein)

Organism: Mus musculus
Source: RegNetwork

Targets (14):
Cd74, Ciita, Ewsr1, H2-Aa, H2-Ab1, H2-DMa, H2-DMb1, H2-DMb2, H2-Ea, H2-Eb1, H2-Oa, H2-Ob, Rfx5, Rfxank
